Organism: Homo sapiens
Source: Enrichr library Enrichr Submissions TF-Gene Coocurrence
Set type: genes that most often occur with a transcription factor in gene lists submitted by users
Resource: http://amp.pharm.mssm.edu/Enrichr

Genes (299):
AASS, ABCA1, ABCB1, ACKR3, ACTA1, ACTN2, ADGRB3, ADGRD1, AFF3, AIM2, AKAP12, ALPL, ANK1, ANKRD45, ANXA1, ANXA3, AOX1, ASPM, ATF3, ATP1A2, AURKB, BDNF, BHLHE40, BRDT, BRINP3,
C1QTNF1, CA2, CA4, CACNA1A, CACNA1E, CADPS2, CALB2, CASQ1, CCDC3, CCL2, CCN1, CCN2, CCNA1, CD55, CDH18, CDH19, CDKN1A, CELSR1, CENPF, CFH, CHD6, CHEK2, CHI3L1, CLGN, CNN1,
CNTN2, CNTNAP2, COCH, COL11A1, COL1A2, COL2A1, COL3A1, COL5A1, COL5A2, COLEC11, CPA4, CPEB1, CRABP1, CSRP1, CTHRC1, CXCL10, CYP1B1, CYP21A2, DAZL, DDIT4L, DDR2, DDX4, DDX43, DLC1, DMRT1,
DMRTB1, DNER, DNMT3B, DNMT3L, DPP4, DPPA2, DPYSL2, DSP, DUSP10, DUSP29, DUSP6, EFEMP1, EFHD1, EGR1, EGR2, ELAVL2, ELF3, ELOVL2, ENPP2, EPHA4, ERBB4, ESRP1, ESRRG, ETV5, F3,
F5, FAM178B, FANCA, FBF1, FGFR1, FHL2, FLNC, FMN2, FMO4, FMOD, FN1, FOS, FST, FZD9, GBX2, GDF15, GJA1, GLI2, GPA33, GPAT2, GPNMB, GPX3, GTSF1, H19, HECA,
HHAT, HMCN1, HOOK1, HOOK2, HORMAD1, ICAM1, IGF2, IGFBP2, IGFBP3, IGFBP5, IGSF11, ILDR2, INHBB, ITM2C, KCNH1, KCNJ3, KCNK1, KIF1A, KIF26B, KIT, KRT18, KRT8, LAMB3, LAMC2, LEF1,
LEFTY2, LGALS12, LGALSL, LGR6, LHFPL3, LIN28A, LMOD1, LOXL2, LPAR1, LPL, LRIG1, LRP1B, LRP2, LRRN2, MAL2, MCF2, MELTF, MEST, MLF2, MLPH, MME, MMP25, MOCOS, MOV10L1, MRTFA,
MYCN, MYL9, MYO5C, NCOA3, NEB, NEFH, NELL2, NEUROD1, NFASC, NGEF, NIBAN1, NMNAT2, NPL, NPPC, NPTX2, NR5A2, NRCAM, NRK, NRP2, NTNG1, NUF2, OBSCN, OLFML2B, OOEP, PAEP,
PBX1, PCDHB16, PDPK1, PHYHIPL, PITX2, PIWIL1, PIWIL2, PKN1, PLA1A, PLA2G4A, PLA2G5, PLCE1, PLXNA2, POLR2D, POPDC1, POSTN, PRG2, PROM1, PROX1, PRRX1, PTGS2, PTP4A3, PXDN, RAB3B, RASSF5,
RBM44, RBM46, RGS16, RGS18, RGS2, RGS4, RGS7, RIMS1, RNF17, RYR2, S100A6, S100G, SATB2, SCG2, SERPINB8, SERPINE2, SERTAD4, SGK1, SGK3, SLC25A31, SLC27A2, SLC30A3, SLC40A1, SLC47A1, SLC7A11,
SMC1B, SMOC1, SOAT2, SPAG6, SPP1, STAG3, STAT4, STEAP1, STK31, SULF1, SUSD4, SYCE1, SYCP1, SYCP2, SYCP3, SYT13, TAF7L, TAGLN, TBX15, TDRD1, TDRD12, TDRD5, TDRD9, TENT5C, TESC,
TEX11, TEX14, TGFB2, TGFBI, TGFBR3, THBS1, THY1, TIMP3, TINAGL1, TMEM163, TNC, TNFRSF25, TRPM2, UBE2T, UCHL1, USP2, VASH2, VSIG2, VSTM2L, WIF1, WT1, YBX2, ZBTB16, ZMAT4

Gene set: MAEL
